# CAMK1D

Organism: Homo sapiens
Source: miEAA, NPInter mature

microRNAs (22):
hsa-miR-141-3p, hsa-miR-181d-5p, hsa-miR-200a-3p, hsa-miR-202-3p, hsa-miR-203a-3p, hsa-miR-2113, hsa-miR-2115-3p, hsa-miR-219a-2-3p, hsa-miR-223-3p, hsa-miR-29a-3p, hsa-miR-29b-2-5p, hsa-miR-29c-3p, hsa-miR-302f, hsa-miR-3065-3p, hsa-miR-34a-3p, hsa-miR-4251, hsa-miR-431-3p, hsa-miR-450b-3p, hsa-miR-539-5p, hsa-miR-580-3p, hsa-miR-582-3p, hsa-miR-758-3p
